Phenotype: lamina monopolar neuron
Species: Drosophila melanogaster
Database: FlyBase phenotype annotations (phenotypic class, or the anatomical structure affected)
Description: Monopolar, intrinsic unicolumnar neuron of the adult optic lobe that has its soma in the cell body rind of the lamina and connects the lamina to the medulla (Fischbach and Dittrich, 1989). It has a single major projection that projects along one optic cartridge in the lamina, crosses the first optic chiasm and terminates in the same cartridge in the medulla (Fischbach and Dittrich, 1989).
Identifier: FBbt:00003718
Synonyms: lamina monopolar cell; LMC; monopolar laminar cell
Parent terms: is a optic lobe intrinsic columnar neuron; is a optic lobe narrow field columnar neuron
Child terms with annotated genes: lamina monopolar neuron L1 (5); lamina monopolar neuron L2 (4); lamina monopolar neuron L3 (5); lamina monopolar neuron L4 (4); lamina monopolar neuron L5 (2)

Genes whose perturbation gives this phenotype (10):
- ogre (optic ganglion reduced): ogre<2> PMID:12154069
- CadN (Cadherin-N): CadN<Δ14> PMID:18400161; CadN<M19> PMID:18400161
- sni (sniffer): sni<1> PMID:15120069
- bgm (bubblegum): bgm<1> PMID:26893370
- side-IV (sidestep IV): side-IV<Δ4-1> PMID:38381608
- norpA (no receptor potential A): norpA<H43>
- beat-IV (beaten path IV): beat-IV<Δ65> PMID:38381608
- side-VII (sidestep VII): side-VII<Δ3-4-1> PMID:38381608
- shakB (shaking B): shakB<2> PMID:12154069
- hll (heimdall): hll<1> PMID:26893370

Further genes annotated to more specific terms (10):
- acj6 (abnormal chemosensory jump 6)
- bsh (brain-specific homeobox)
- DIP-beta (Dpr-interacting protein beta)
- Dscam2 (Down syndrome cell adhesion molecule 2)
- erm (earmuff)
- kirre (kin of irre)
- Nlg4 (Neuroligin 4)
- Nrx-1 (Neurexin 1)
- Sema1a (Semaphorin 1a)
- vam (vacuolar medulla)
